negative regulation of toll-like receptor 3 signaling pathway
Sus scrofa, Gene Ontology annotations

Any process that stops, prevents, or reduces the frequency, rate, or extent of toll-like receptor 3 signaling pathway.

Identifier: GO:0034140
Synonyms: negative regulation of TLR3 signaling pathway; negative regulation of toll-like receptor 3 signalling pathway
Parent terms: is a regulation of toll-like receptor 3 signaling pathway; is a negative regulation of cytoplasmic pattern recognition receptor signaling pathway
Regulates: negatively regulates toll-like receptor 3 signaling pathway
Aspect: biological process
Evidence codes: IEA electronic annotation

Genes annotated directly: involved in, IEA (4):
F2RL1, RNF170, TNFAIP3, UBQLN1
